# spermine biosynthetic process

Organism: Bos taurus
Source: Gene Ontology annotations
Aspect: biological process
Evidence codes: IBA biological aspect of ancestor; IEA electronic annotation

The chemical reactions and pathways resulting in the formation of spermine, a polybasic amine found in human sperm, in ribosomes and in some viruses and involved in nucleic acid packaging.

Genes annotated directly (3):
- AMD1 (adenosylmethionine decarboxylase 1): involved in, IEA; IBA
- SMS (spermine synthase): involved in, IEA; IBA
- SRM (spermidine synthase): involved in, IEA

Identifier: GO:0006597
Synonyms: spermine anabolism; spermine biosynthesis; spermine formation; spermine synthesis
Parent terms: is a polyamine biosynthetic process; is a spermine metabolic process
